GO term: prolyl-tRNA aminoacylation
Species: Sus scrofa
Database: Gene Ontology annotations
Description: The process of coupling proline to prolyl-tRNA, catalyzed by prolyl-tRNA synthetase. The prolyl-tRNA synthetase is a class-II synthetase. The activated amino acid is transferred to the 3'-OH group of a methionine-accetping tRNA.
Identifier: GO:0006433
Parent terms: is a tRNA aminoacylation for protein translation
Aspect: biological process
Evidence codes: IBA biological aspect of ancestor; IEA electronic annotation

Genes annotated directly (2):
- EPRS1 (glutamyl-prolyl-tRNA synthetase 1): involved in, IEA; IBA
- PARS2 (prolyl-tRNA synthetase 2, mitochondrial): involved in, IEA; IBA
